Organism: Homo sapiens
Source: Probes & Drugs

Targets (4):
- BRDT (bromodomain testis associated): biochemical pActivity 5.5
- BRD2 (bromodomain containing 2): biochemical pActivity 6.11
- BRD4 (bromodomain containing 4): biochemical pActivity 7.31; cellular pActivity 6.1
- BRD3 (bromodomain containing 3): biochemical pActivity 5.62

Compound: ZL0454
